cell adhesion
Candidozyma auris, Gene Ontology annotations

The attachment of a cell, either to another cell or to an underlying substrate such as the extracellular matrix, via cell adhesion molecules.

Identifier: GO:0007155
Parent terms: is a cellular process
Child terms with annotated genes: cell-cell adhesion (2)
Aspect: biological process
Evidence codes: IEA electronic annotation

Genes annotated directly: acts upstream of or within, IEA (6):
- CJI97_004954
- ALS4498
- CJI97_002126
- ALS5
- CJI97_004175
- B9J08_002582

Further genes annotated to more specific terms (1):
- B9J08_000675
